Organism: Homo sapiens
Source: Harmonizome dataset GAD Gene-Disease Associations
Set type: disease
Association: gene-disease associations curated from genetic association studies
Measurement: genetic association by data aggregation from genome-wide association and other genetic association studies

Genes (41):
ABO, ADCY9, APOE, C6, CD36, CD40LG, CR1, CRP, CYP2C8, FCGR2A, G6PD, GBP7, GNAS, GSTM1, GSTP1, GSTT1, HBA1, HBB, HLA-A, HLA-B, HLA-DRB1, ICAM1, IL10, IL17RE, IL1A,
IL4, IL4R, IL5, IRF1, LTA, LTB, NOS2, PECAM1, RAD50, SPTB, TIRAP, TLR1, TLR2, TLR4, TLR9, TNF

Gene list: malaria, falciparum
